# response to glucocorticoid

Organism: Homo sapiens
Source: Harmonizome dataset GO Biological Process Annotations
Set type: biological process
Association: gene-biological process associations from curated gene annotations
Measurement: association by literature curation

Any process that results in a change in state or activity of a cell or an organism (in terms of movement, secretion, enzyme production, gene expression, etc.) as a result of a glucocorticoid stimulus. Glucocorticoids are hormonal C21 corticosteroids synthesized from cholesterol with the ability to bind with the cortisol receptor and trigger similar effects. Glucocorticoids act primarily on carbohydrate and protein metabolism, and have anti-inflammatory effects. (Gene Ontology, GO_0051384)

Genes (124):
CPN1, SLIT2, FBXO32, KCNJ10, NEFL, HSD11B2, ALPL, CASP9, GHRHR, TRH, STC1, SSTR4, AGXT, ACADS, BDH1, PPARGC1B, UCN, BCKDHB, FOS, PLAT, AGTR2, HNMT, PTGS2, CPS1, CDO1,
NGF, TRIM63, ACSBG1, BCHE, FAS, FLT3, DUSP1, BCL2, SCGB1A1, NTRK3, SSTR5, MYOD1, TK1, ALDH3A1, SMYD3, CAD, TAT, SLIT3, PDCD7, ACVR1, FOSB, APOA2, IL6, TFAP4, UCN2,
SFTPC, SERPINA7, ADCYAP1, SSTR3, PTGDS, CALCR, BGLAP, JUNB, OXT, SPARC, MAOB, WNT7B, UCP3, REST, UGT1A1, CCL2, AREG, ADAM9, ASS1, MDK, UBE2L3, TPH2, SLC18A2, ISL1, CTSV,
FOSL2, TH, FECH, KRAS, CYP11A1, PTPRU, ANXA1, PFKFB1, IL10, CCND1, IL22, AQP4, KLF9, ADM, TGFB1, HEY1, GPR83, ADIPOQ, FOSL1, STAR, EGFR, IGFBP7, PDX1, BMP6, AVPR1A,
CRH, EDN1, SERPINF1, IGFBP2, IL1RN, RPS6KB1, UCN3, MAP2K1, AQP1, BAD, ARG1, TNF, S100B, PCK2, AANAT, GOT1, CEBPA, AGL, SSTR2, MSTN, GBA1, TYMS, SDC1, CDKN1A

Link: http://amigo.geneontology.org/amigo/term/GO:0051384
